Organism: Homo sapiens
Source: Harmonizome dataset GeneRIF Biological Term Annotations
Set type: biological term
Association: gene-biological term associations from literature-supported statements describing functions of genes
Measurement: association by literature curation

Genes (35):
- AKR1B1 (aldo-keto reductase family 1 member B)
- AQP5 (aquaporin 5)
- AR (androgen receptor)
- BACE1 (beta-secretase 1)
- BCL2L1 (BCL2 like 1)
- CACNA1C (calcium voltage-gated channel subunit alpha1 C)
- CD209 (CD209 molecule)
- CSNK2A1 (casein kinase 2 alpha 1)
- DPP4 (dipeptidyl peptidase 4)
- EPHX2 (epoxide hydrolase 2)
- G6PD (glucose-6-phosphate dehydrogenase)
- GSTP1 (glutathione S-transferase pi 1)
- HABP2 (hyaluronan binding protein 2)
- HK2 (hexokinase 2)
- HPGDS (hematopoietic prostaglandin D synthase)
- IGF1R (insulin like growth factor 1 receptor)
- KRT12 (keratin 12)
- LDLR (low density lipoprotein receptor)
- MGLL (monoglyceride lipase)
- MLH1 (mutL homolog 1)
- NOLC1 (nucleolar and coiled-body phosphoprotein 1)
- PCSK9 (proprotein convertase subtilisin/kexin type 9)
- PDK2 (pyruvate dehydrogenase kinase 2)
- PIM1 (Pim-1 proto-oncogene, serine/threonine kinase)
- PPIA (peptidylprolyl isomerase A)
- RB1 (RB transcriptional corepressor 1)
- RYR2 (ryanodine receptor 2)
- SLCO1A2 (solute carrier organic anion transporter family member 1A2)
- SLCO1B1 (solute carrier organic anion transporter family member 1B1)
- SLCO1B3 (solute carrier organic anion transporter family member 1B3)
- SLCO2B1 (solute carrier organic anion transporter family member 2B1)
- TP53 (tumor protein p53)
- TRPM8 (transient receptor potential cation channel subfamily M member 8)
- VKORC1 (vitamin K epoxide reductase complex subunit 1)
- WAS (WASP actin nucleation promoting factor)

Set: ic50
